# ZC3H11A K562 hg19

Organism: Homo sapiens
Source: Enrichr library ENCODE TF ChIP-seq 2015
Set type: target genes near binding peaks of a transcription factor in ChIP experiments
Resource: http://genome.ucsc.edu/ENCODE/downloads.html

Genes (2000):
ZNF266, CCDC28B, MAP3K5, MOB3A, WBP11, SLC5A6, CCNB1IP1, PLD3, CUEDC2, NIPA1, FYRD1, DLST, PDXDC1, GEMIN7, KIF16B, TTC32, DNMT3A, SRP68, MAP4K5, RB1, TXLNA, AAMDC, UBR4, NFXL1, CFL1,
SPA17, CCDC86, FKBPL, API5, ARMCX5-GPRASP2, CTDNEP1, ABHD13, SERPINF1, TRAPPC14, SEC16A, TRIP11, NIPBL, WNT3, NIPSNAP3B, RBM14, BRAP, YTHDF3, ADSS2, BNIP2, TMLHE, FAM156A, SMIM10, RNF146, CSTF1, PCNX4,
CAPN5, CD80, METTL9, CFAP68, VPS53, LOC283104, FAM162A, ELMOD3, RPP14, MRPL43, UBR5, MAP1LC3B, GIN1, S1PR5, KATNIP, MRPL22, PIAS4, NUP188, DNMT1, SMIM8, ZNF408, MRS2, OSER1, ATG7, GSTA4,
RMND1, NUP42, METTL3, PCID2, TMUB1, CDK1, USPL1, GLB1, ABHD18, DKC1, SNRNP48, PHAX, ARPC4, ZNF274, PSTPIP2, GON4L, ZNF530, AAAS, NAF1, DDX27, DNAAF3, TTC4, PNP, EPOR, DNAJC18,
GPR160, FZD9, BOLA3, ABCA17P, NOL11, TESMIN, LOC100505676, PSMD14, SSBP2, KPNB1, IFRD2, ZNF169, YBX3, MTERF4, ZNF707, KLHDC4, CNOT3, INTS13, CCDC28A, SKP1, CHD6, MRPL12, AKR1A1, LOC100130691, DFFB,
KLHL20, DCPS, ACAD10, CFAP57, GPATCH8, SUB1, VRK1, NPHP4, TANGO6, SF3A3, BTF3, CINP, METTL27, CTNNAL1, SRRM3, C21orf91, ZNF670-ZNF695, PRPF6, MFGE8, POLR2M, SRPRA, NUP54, ASTE1, PEX11B, TGOLN2,
EIF4H, PTCD1, IPO11, PYCR1, MTRES1, FTL, ZNF230, RBBP9, UBE2G2, THOC6, LOC643723, SIRAL1, NDC1, LARP4, ZNF649, SNHG11, CNOT7, TSNAX, OTULIN, TMEM231, PINK1, GNB2, COX16, SLC9A8, EXD3,
TERF2, ITGAX, U2AF2, TSPAN31, MYO18B, FAHD1, CACTIN, TMEM179B, ZKSCAN2, GINS3, FLJ33065, GTF2H1, CLCF1, PGM2, MIR4435-2, HIBCH, SRRD, TMEM14A, OSBP, APH1A, MDP1, RABGGTA, DDA1, NOLC1, PEX16,
MYH9, CYP3A5, ZNF627, OPA3, TRIP4, CDK11B, ATL3, YIPF3, IER2, CKLF, MDH1, IL40, RPS4X, UBA52, DNAH14, RPL18A, SECISBP2L, NEIL2, RB1CC1, ZSCAN31, RPAP3, COMMD10, CASP9, CXCL2, MAPK8IP3,
SEC22B, TFCP2, DFFA, HAUS5, ZNF276, HNRNPAB, SRP19, CCDC25, SNU13, ABCD4, H3-3B, GTF3C6, RPL28, RHOV, GOT2, HROB, RUSF1, DDIAS, NUDT16L1, PIGG, CMPK2, PDCL3, TRUB1, FOXA3, RBM18,
ZNF23, PPP3CC, DDX46, PTER, BIN3, ARPC1A, GLOD4, RGS9, PSMC5, METAP2, TTC21A, TNFAIP1, LOC100288069, SLC29A1, SLC25A22, ABCB8, LOC100507250, ANAPC13, DNAJA1, CPZ, ZNF175, SNX19, MIR4754, NCBP3, COIL,
PIGL, ACP2, ZNF35, PUS3, PMS2P3, CWF19L1, DZIP3, FAM117A, LOC100506190, PSIP1, ASB1, SUCLG1, TXLNG, ROGDI, PCYT1A, FASN, CLCN7, SAT1, ORMDL2, CXCL3, SUMF2, URB2, TRIM44, MCFD2, COMMD9,
LSM12, FLJ32224, TPCN2, ISL2, OS9, EHD2, ERCC5, NEMF, B4GALNT1, PANK2, BCKDHA, PFDN4, RECQL4, LRRC8C-DT, EMP3, FRS2, ASB16-AS1, AASDH, WDR25, ZC3H18, DNAJC7, KLHDC3, RFC2, SDF2L1, ZC3H6,
BTK, RNF121, LOC643770, ACTL6B, CBR1, LRRC58, LMNB1, CETN4P, ZC3H7B, CEP83, LRRIQ3, EIF1B, GPN3, OCRL, NOL10, NAT10, CDK11A, LMF2, XRN1, JUNB, VPS39, SHLD1, KAT6B, TRNAU1AP, ATP6V0E1,
H1-10-AS1, SPI1, PUM1, ZNF253, MED27, SMIM11, SEC13, PPA2, ZFAND2A, HINT3, PRPF18, SEC61G, RBM8A, NUDCD3, RILP, SART1, RPL30, TOR1AIP1, RAD52, NDUFAB1, TOB2, NEDD1, RPL4, INTS10, SGF29,
HDDC3, BOLA3-DT, CHD2, MTF1, SYTL1, MBD2, TMEM167B, TAF7, LOC100507373, TAF13, SLC40A1, NPLOC4, YPEL3, PKM, GOLPH3, RABIF, FANCM, LPIN3, OGFR, MRPL54, SCAMP1, RABGGTB, SIKE1, KDM2B, MMS19,
LIAS, XTBD1, MRPL34, ERICH6, UBE2D2, UBE3C, HAUS1, TBCB, TRMT10C, TUBAL3, LENG1, SNRPA1, WDR6, ZNF689, COX8A, STK16, PDCL, ELOVL6, NOL12, ZNF467, CAPN1, TMEM101, ACSF3, TPST1, NNMT,
CSNK1A1P1, HARS1, GEMIN8, FAM168B, ZNF33A, C18ORF21, STXBP2, TTC5, ZNF317, EDEM3, DHX33, CMTM3, AGBL3, LRCH4, METAP1D, DHRS1, PACS2, BIVM, DECR2, CAB39, CTDSP2, ZNF284, EFL1, SRBD1, EP400,
ARK2N, GATAD1, CDADC1, SNX5, SLC61A1, ZNF485, FKBP3, ICMT, DDX18, UBR3, MRPS14, H2AC25, PPAN-P2RY11, CA8, DCP1A, ARNT, WDR45B, COPS7B, KLF10, IMPA1, HERPUD1, PPP2R5A, HMOX2, LOC100505687, SPG7,
CYB5R5, GIT2, OCIAD1, RPL38, ZNF621, SKIL, CES3, GAL3ST4, ZNF548, ANKRD18DP, GGA1, STAP2, NAA15, DHRS13, ZNF367, CCNB2, USP15, GYS1, XPO4, TPRKB, MRPL38, MRPS30, CUL2, C1RL, ITCH,
PCNA, MEPCE, CREBZF, IPO7, RPS26, ANAPC15, ZFP30, UBE2H, RCHY1, TERC, NFE2L2, ATG4A, ERG28, ZNF254, THYN1, RPRD1B, CKLF-CMTM1, SFT2D1, THADA, LOC100507246, PNKP, SLC12A2-DT, TAB1, KIF22, LOC284751,
VPS25, BTN2A1, MAP1B, IFT80, RARS1, TRAF6, CCNK, MRPS21, SCLT1, VTA1, DDX23, GTSE1-DT, UTP6, PDIA6, RPS13, ARPC4-TTLL3, COPB1, EIF4A1, IL17RC, ATP6V1G2, SCAMP2, DTD1, ACP6, NEDD4, EXOSC3,
C1orf198, VSIR, FOXRED1, SEC14L1, PEBP1, SDC1, RTL6, CHCHD5, SSU72, LOC285375, SIVA1, MRPL55, RPS27, ATP5MF, OPN3, CHMP6, NUP85, MRM3, MIR4674, MIGA1, PIERCE2, OGG1, PSMD4, DYNC2LI1, KDM5B,
LOC100506866, SIRT6, FASTKD1, HMGCL, SERPINB9, RNF141, KLHL18, GNPDA2, METTL25, THOC2, PPWD1, HSD17B11, ZNF420, DR1, GANAB, SLC25A20, PDF, TFAP4, NOP9, BBS10, TJAP1, SPAG8, ZCCHC4, RERE, ZMYM1,
PPP2CB, TRAM1, LOC100506688, H1-10, PPHLN1, ZNF227, MRPL51, OXR1, ZC3H12A, ZNF671, VPS13B, PUS1, NAT14, NUDT22, PXT1, AMACR, INO80B-WBP1, PRDX2, TRAPPC2L, LMAN2, PBK, CTDSPL2, NDUFA12, COLGALT2, ZNF221,
ZNF441, SP4, RTF1, EIF4A2, RAB8B, MIR4707, MARS1, DEPP1, AARS2, PPAN, GALNT4, CREB3L3, AIFM2, CHCHD7, LOC729013, SELENBP1, DRAM1, MIR301B, LOC100289341, PRXL2B, PCNT, ECD, HDAC2, MISO1, COX14,
EXOC2, PMPCA, ATPAF1, RNF5P1, WDR35, CIB1, ANKRD13C-DT, PIWIL4, TRMT1, MIR4453, RIOX1, FHIP1B, ZNF582, SMARCD2, TMEM139, TXNRD1, ADCK5, ALG9, EIF2AK1, MYSM1, JRK, SFXN5, ZKSCAN8, FBXO31, AZI2,
NUCLEOLIN, KIF4A, NIP7, COA4, ALDH6A1, UGP2, VAC14, PPP1R12A, HDHD5-AS1, SLC25A27, TRIAP1, CNIH4, TBL2, NR1H2, MAPK1IP1L, SPTLC1, RNPEP, FBXL3, PGS1, DENND6A, FAM120B, ARL6IP5, ATF7IP2, SLC35A3, PLEKHM3,
ZNF638, DIMT1, HAUS7, PTPRU, SCG3, RPS3A, MTX2, USP35, VKORC1, RNF166, NDUFS6, LOC158572, LOC100129716, PTPN1, COQ6, NFKBIL1, STRA13, KRT19, DNAJC9, ALG10B, ZNF646, SMARCE1, COQ3, CDKN2AIP, LYSMD1,
ANKRD46, HADHB, GEMIN2, FLJ36000, TNFRSF10B, EHD3, CALM1, NUBP2, EIF2D, NUP133, RCE1, TMEM256-PLSCR3, WDR53, CTU2, MSL2, DNAJC11, GFER, BRAF, SLC1A4, RP9P, BRIP1, FBXO22, MYNN, DERA, ZNF205,
TSEN15, TUBGCP4, TSLIG1, UNC5B, BACH2, SRSF1, ZSCAN12, KDELR1, SMG1, CBS, CTBP1-DT, ACTR3, PDCD11, PRKAG1, YIPF4, RAB14, CYB561D1, LPGAT1, FEM1B, CDC42, KTN1-AS1, CELF1, C8orf82, ZNF780A, ATP6V1F,
ZNF561, ACLY, LUC7L, RAP2B, ZNF513, NOL7, BCLAF1, PREP, SLC25A53, ZNF488, ADAM17, MRPS31, ACADSB, CYBRD1, LOC100507401, NICN1, VPS33B, SSR1, EPN1, CEP350, LRRC40, EXOC7, GADD45GIP1, MED18, MPZL3,
HARS2, CEP104, RIGI, C10orf71, SAFB, MIR1538, ST20, POLR3C, UBE2V2, MAN2A2, SPRY4, GTF2A2, TMEM175, YIPF2, DNAJC24, CD33, RTL8C, POFUT1, ERF, NCBP2, TUBB3, ZCCHC8, WDFY1, EMG1, ATG2B,
ID1, ZNF223, KLHL24, CCP110, MINDY1, DLL4, DBF4, MCTS1, TMEM14C, ECSIT, TPRN, TAB3, TBCD, CEP85L, RBM48, WDR7, RNF8, NR4A3, STX7, SLC9A3-OT1, PSMD8, REXO4, RAB29, GORAB, SPPL2B,
MBTPS2, SORT1, PRKAB2, CTBP2, CNPY4, RNF216, ABRAXAS2, H3C4, ARL3, H2AC6, CBLL1, LRCH3, EFHB, UQCRC2, PDZD9, CSTPP1, LSM7, CCDC57, STAT2, COPS2, TOR1B, NDUFV1, PIAS3, MTFMT, ZNF697,
RPL13, MSH2, RPL22L1, RSL24D1, POR, LAMTOR2, CENPU, IQCC, ZNF593, PTPDC1, BRMS1, G0S2, IL13RA1, TIMM17A, NECTIN2, LOC100293516, PSMB7, ZNF225, POFUT3, WDR37, RPL23, PIH1D2, MRPL44, ABCD1, VPS51,
ACTR6, FBXW2, PCBD1, TAF1C, UPP1, RBM5, FAM78A, B4GALT7, RNPS1, RMI2, TMEM39B, NKAP, NAGLU, HEATR5B, NME1, IL4I1, MRPS16, ZNF280A, DDX51, RBM28, IER3, LOC642852, MRPL37, APOE, SAMM50,
ZNF3, CBX8, DNAJC21, CDCA5, EIF1AD, MIR3178, HSD3B7, MYLIP, YME1L1, ABCB6, RNASEH2B, SH3BGRL2, WASHC5, ZNF204P, CPSF1, DCDC1, KDELR2, KBTBD8, SZRD1, CYSTM1, SEPTIN7, EIF4EBP3, BKGD, THOC1, AQR,
ZNF776, RAF1, AMDHD2, CRLF3, EIF2B4, NEK7, ATF6, SNRPF, ZNF782, DPH7, POLQ, UBR1, FAHD2A, COX20, ESS2, GBGT1, MOSPD3, WAPL, PDRG1, RBM22, KATNB1, EYA3, ZNF324B, GPBP1L1, NABP2,
SNX1, OCA2, BRCA2, NEU1, MUC20, NOL9, USP3, SERP1, RPLP0, ZNF583, DUSP3, B3GALT4, PTAR1, ADAT1, PKIG, SCN2A, ZMIZ1, AP2S1, LOC100131208, CYP51A1, GDF2, UBE2N, ODC1, EFHC1, KIAA0040,
TTLL4, TMEM109, ATG4B, PCP4, YOD1, UBXN7, ANAPC11, CSTB, EID2B, ZNF428, GPKOW, ECI1, SLF1, CDR2, COPA, PDXK, BTBD7, B4GALT4, MIR3928, SEPHS2, TPP1, LOC100131067, HSPA9, NSUN5, SCARB2,
USP36, RETSAT, TUBA1C, DPP7, IGHMBP2, CALCOCO1, AFMID, ABHD2, CNOT11, MIR3655, EEF1E1, CCM2, TAF2, ETAA1, MIR22, EBPL, HERPUD2, CFL1P1, KLC4, KDM5A, SLC25A38, KCTD5, ATP5F1B, RNU4ATAC, CD68,
NCAPG2, GTF3C3, PAPOLG, CLTA, SNHG7, RPL5, LOC100190939, RILPL2, ZFAND6, ZMAT1, S1PR2, ZNF580, ITGB1BP1, NAA20, MIR3917, POGLUT3, PEMT, HP1BP3, SNHG20, CGB2, CC2D1A, STK38L, LRIF1, RNF25, PDCD10,
GMNN, TMBIM6, EFNA4, SNRPB, DRG2, EIF2S3, WDR31, ZNF414, PFDN5, C2CD5, BST2, SMIM12, OIP5, C2orf42, SYS1-DBNDD2, LOC151174, LOC100506233, R3HCC1L, DRAP1, WWOX, GUSB, GUSBP1, LAMP1, EP300, BBS2,
CBX1, ZCCHC9, MRPL19, ANKZF1, ZC3HC1, RPS23, MED4, HNRNPR, FMC1, REX1BD, PABPC4, EDRF1, NDST2, DCTN1, GORASP1, SPATS2L, NAIF1, CNTD1, HNRNPC, LRRC27, C1D, TSNAX-DISC1, RWDD3, HSF2BP, NCOR1,
RPL29, DNAAF5, PHOSPHO2-KLHL23, PRKAB1, CIPC, PPP1R8, SLU7, CALU, RPS15, FLJ30679, HMBOX1, ARFRP1, UBAP1, CASP2, MIB2, ZNF791, LAMTOR3, MAP2K5, ERAP1, C11orf71, EME1, B3GAT3, SNX18, UBE2Z, HRC,
RELT, NGRN, NUDT17, PSMD10, EID2, TATDN2, ATG12, NFKBIA, APTX, MAST1, PANX1, NXF1, AAK1, HCCS, TBCE, GAR1, RPS21, SLC7A11, PHOSPHO2, UBE3A, MRPL21, ACSL4, UBE2J1, MTERF1, POC1B-GALNT4,
SAAL1, POT1, DPM3, NUP98, ANGEL2, NCR3LG1, GCHFR, AUP1, ATP5IF1, MTIF2, RPS16, ARID5B, TMOD3, ZNF335, POGLUT2, TMEM131L, AFG2B, C5orf15, CHMP4C, DCUN1D5, ZNF211, CDC14B, ARSK, MRPS7, DMTF1,
MCAT, FARS2, ENKD1, ARMC10, UBE3D, MCRIP2, UBE2A, NCAPH, HIGD1A, LOC652276, POC1A, GNAO1-AS1, MTMR8, PSMC6, MELK, TSG101, CAPZA2, RAB5A, NOP2, TTC9B, NKTR, ARHGAP17, RAB11FIP1, RFC1, PPP3R1,
CSTF2, MRPL17, FICD, DEF6, ORMDL3, SLC38A2, IFT70A, PFKFB3, KCNQ1OT1, SOD1, NFATC2IP, ATP5PO, CAMLG, AIMP1, RWDD2B, CDKL3, PPP1R15A, ANAPC1, ZNF554, UMPS, TMEM256, SNX17, MREG, KIFAP3, RPS20,
CCDC175, RNF185, SOCS2, SPRING1, IFNGR1, POLR2K, DYNC1LI1, DDX19A, CLU, SNORD111B, ZSCAN32, EIF4EBP2, MCM6, CALR3, EEF1E1-BLOC1S5, LDAH, ZNF780B, TUBB2A, BUD13, CRK, ECE1, CFAP221, DHRS7B, QRSL1, PIGK,
IFT46, CRYGS, DIAPH1, IARS1, GUK1, BIRC6, ZNF224, H2AX, MRPL33, DDX31, KPNA2, PNRC1, RAB21, COQ10A, RBL2, COQ4, FBF1, KLHL7, POLR2J4, NOP14, TAGLN2, MRPS2, UCKL1, ALKBH8, PTS,
LTN1, SENP5, LOC100287042, UBE2T, LIG3, STK4, LOC152217, PRSS30P, ADSL, ADCK1, PIGC, INTS1, LOC388796, TAF1B, FRAT1, BAP1, METTL4, AFG2A, CLP1, NDC80, PGRMC2, CIRSR, FBXO34, CANT1, FAM241A,
ATP6V1B2, PARP1, GPAA1, ABCC10, CIAO3, EIF3E, UBXN2B, PPME1, AGO3, IRF6, STAG3L4, LINC01547, WASHC4, ELL, METTL22, ZFPL1, RPL37A, CMC1, HES1, PEX12, FPGT, C17orf75, FANCC, ZNF562, ATPAF2,
LOC283922, NDUFV3, INTS12, TMEM106C, DPP3, ZFAS1, SGSM3, FASTKD4, PDZD11, MBIP, INCA1, PNO1, NR4A2, SLC4A2, PABPC1L, LOC285540, LOC550643, PREB, LOC100507240, SRRM1, EDARADD, LOC100505783, ITSN2, DYNLT2B, HPS6,
GLI4, VPS8, PARP3, KIF9, SNHG32, SRF, PHYKPL, LOC401052, LOC730101, GPN2, RPS19, ARF5, POLI, NUDT1, C19orf47, COMMD4, ACAP2, C20orf203, DCAKD, EMC3, NABP1, PSMD13, YWHAH, LOC100506874, LOC283050,
CDCA8, SASS6, NUDT5, ZNF670, RPIA, CLEC16A, ARMC7, RUVBL1, ZKSCAN5, METTL2A, ARG2, ATP5MJ, MYO18A, LZTR1, RPSA, PYGO2, CENPA, PGBD4, TMEM208, DCK, CDNF, UBE2J2, ZSCAN9, MAP3K11, PSMD12,
LOC100129794, EOLA1, TMEM41A, PDLIM5, DYNC2I2, MIEF1, HAT1, EEF1A2, NDUFS5, UXT, LOC401980, VPS72, ORAI3, MEF2A, TTLL5, BUD23, KBTBD6, MNAT1, HSPA4L, ZNF695, RNU11, BLCAP, FTH1, CSKMT, CCDC9,
RPP25L, ZFP1, POGLUT1, TMX4, NUP160, NOB1, SPOCD1, SPAG4, GMPS, TBX1, STRAP, REL, CCDC116, GATC, KPNA3, TUT1, BTBD9, CD46, VTRNA1-2, DNAJC9-AS1, SYNGR4, MON1A, NCKIPSD, ABLIM3, FDPS,
LOC728613, CIAO1, FAAP100, ATP5F1D, LURAP1, UBE4A, TFRC, ZRANB2-AS1, BBS1, TBXAS1, VTI1A, DYNC1I2, PRPF31, RAP2C, RBM14-RBM4, FSD1, CATIP, ARF6, CCPG1, GTF2H5, DMAC1, MTMR14, CUX1, ASH2L, FBXO48,
ENTREP3, PCSK9, MKNK1, TUFM, YJU2B, SNRPD1, OVCA2, MYO9A, LOC100499177, TCEAL8, COMTD1, LOC100506649, PIK3R1, SLC35E3, ANP32B, ATP6V1H, RC3H2, SDR39U1, MTCH2, KDM5C, TIMM44, OGFOD2, PABIR3, ADORA2B, RAB2B,
MZT2B, RRM1, PCOLCE, TUBA4A, LINC01816, DDHD1, TCEANC, FABP5P3, IFT38, SLC7A6OS, YPEL1, CREBRF, SUPT16H, NME1-NME2, IFT20, GSTM4, MIR3676, NDUFS4, DNASE2, SHKBP1, NSUN6, NUP43, MCCC2, PWP1, HYKK,
ZDHHC3, USP33, CEP290, LOC643387, CUL9, ZNF490, NEK9, ADPRS, MFAP1, PCIF1, APOC1, RNF216P1, LOC100507299, ZBTB17, NDUFB7, PDE3B, NUDT6, PUF60, JMJD1C, OST4, C2orf69, TTC31, MORN2, LOC285626, GFM1,
LINS1, ZNF746, RAD51AP1, CLN5, ANKRD31, ZNF629, PLPP6, PNMA8A, ZNF350, EIF5B, ZNF684, POLR2H, ZC3H10, GOLIM4, USP2, SH2D2A, LOC731275, H2AC7, PTPN11, PHB2, CRY1, KLHL17, ADD2, TUT7, TEP1,
THAP6, COQ8B, FOXA1, SCRN2, RBM4B, REEP6, C1orf52, GOLGA2, RRP7A, SLC25A51, PRPF40B, VPS37A, CNBP, SLC35B4, TPK1, RIPK2, ZNF473, MRPS10, CTNND1, TMEM198, GEMIN8P4, METTL1, TOMM20, LOC100505549, VMA12,
EEPD1, MAML2, TMEM52, NAPG, DDX24, PLS1, ZNF628, ZDHHC24, ZNF784, DNM1L, MRPL32, ANP32A, AGGF1, ACBD5, TNPO2, SYPL1, CUL4A, RTRAF, SPICE1, BLOC1S4, ACTR1A, ZNF282, RPL26, TSN, POP5,
KNL1, IPPK, HPS3, CLHC1, CEP43, KLC1, XYLB, UBE2F-SCLY, ZNF507, PRTFDC1, NIBAN1, KIF20B, TICAM2, CKAP5, CAAP1, RSRC2, QSOX1, ZBED8L, FLOT2, MIR148A, GSTZ1, RANGAP1, LOC100505876, RNF11, SRSF11,
NOM1, MRPL27, XAB2, CERT1, IPO4, ZNF37A, ALAD, KRTCAP2, PIGX, TMEM9B, PAQR3, SMG8, ULK1, TBC1D22A, CAPN2, EMC10, C12orf43, IFI30, TMEM126A, CDC25B, DLGAP1-AS1, ATP5MF-PTCD1, CYB561, FAM8A1, PAF1,
LMBRD1, SF3B5, NIPAL3, TECPR2, ABR, SMC3, SAXO2, UBE2F, TCTN1, PIERCE1, RAD51C, DHX15, STMN1, SMYD5, C6orf52, F2RL3, RAD9A, HMBS, COG7, C16orf86, STARD7, HADH, ZNF396, CLINT1, SMAD5,
POM121C, WASHC2C, SAMD15, EEF1B2, PRRT3, ERLIN2, CC2D1B, ST7-AS1, LSM11, CCT7, NRDC, OSTC, MMAA, MAPKBP1, DBF4B, MARK2, ING1, DNLZ, BAG2, CDC23, MIEN1, MICU1, FBXW8, CDC26, GLYCTK,
KDF1, DNTTIP2, NUP35, BCOR, CERCAM, COX7C, PIGS, EIF3G, PARPBP, CDPF1, SLC35A4, KTI12, TEX22, METTL14, INTS5, TMEM263, NAA16, ZNF337, EIF5A, BYSL, AP3D1, MMACHC, FIBP, RPPH1, NELFA,
ZNF622, MIR4435-1, ASNSD1, MAP4, ECM1, BECN1, PLXNB3, LOC284023, LINC00200, TCTN3, RPUSD4, DNAJC12, ARF1, POLR1C, PSEN2, CDCA2, GEMIN5, EDC4, LAS1L, ATN1, ZNF501, MGAT4B, MAT2A, THAP1, RRP15,
ZNF239, ENOX2, GBA1LP, SYCE2, TMEM232, BZW2, PSMD6, MAGEB2, PFKFB2, KRI1, COMMD1, NQO1, ZNF394, STXBP5L, NIF3L1, DLX1, PDE4A, PTPN6, CYP4V2, ZNF461, LSG1, UQCC2, LOC254100, AXIN1, LOC100288842,
BICRA, KIAA0232, ZNF774, MACROD1, SLC25A16, LETM1, FPGT-TNNI3K, ZW10, LOC644145, NUCB1, ZSCAN30, LOC100499227, VEGFA, MRPL39, TM9SF2, DCTN6, LOC100134713, GLRX3, ARPC3, POC1B, LLPH, SLC30A7, DDI2, LOC148413, JADE1,
PPP6C, LOC100505826, H2AC4, TSLIG3B, VTRNA1-3, POM121, FAM114A2, PRMT7, CSRNP2, NEURL2, SYNRG, CCT4, FLJ37035, LEKR1, NUDT9, ZNF384, NOL8, ZKSCAN1, CCDC174, CNN2, RNMT, KRABD3, IRF9, TXNDC2, GMFB,
LUC7L3, ZNF184, MAPK8IP1, GNL2, RPL41, POLR2C, SAFB2, BMS1P4, STRADA, ZNF92, UNC45A, MUL1, GTF2H3, SLC30A6, KPNA6, DHX36, PALM3, RNF169, TCEA1, BAIAP2, LOC100131089, CDC6, QDPR, TTC17, GTPBP8,
VPS9D1, BEND3, TUBGCP6, SCFD2, KRCC1, POFUT4, IRAG1-AS1, ABHD10, MED9, CZIB, THSD1P1, TASOR, JMJD8, DSCR4, INVS, ZSWIM7, TBPL1, ELOVL5, LOC150776, ABHD17B, SNX13, PSMA1, ACADM, ARMC1, CHCHD1,
CNP, CREB3, CHAC2, POLR1E, HPS4, VIPAS39, DHX40, HADHA, POMT2, C1orf159, DEAF1, DZANK1, SNAPC3, SBDS, VPS13C, PARP4, MMP19, CYRIB, LAMTOR5, HNRNPA1L2, SEMA7A, INPP5B, WDR55, EIF3L, INO80B,
NSMCE4A, MKRN1, TOR1A, C8orf76, CHEK2, CFAP263, RPL39, SNX27, SNRNP27, FSCN1, RSPH1, FGF9, PTDSS2, MACC1, WDR43, PRECSIT, HBS1L, CHTOP, POLD3, NR2C1, HEXIM2, TSC22D4, GNPTG, GPSM2, PPP1R14A,
E2F3, PLN, ETFRF1, MRPL3, CD164, C19orf53, MED15, REPS1, MOV10, ZNF569, TMEM94, TSC1, IRF2, KCNK5, DYNLT1, C10orf88, CORO1B, ZNF599, TIMM29, BRF2, POLR1H, ZNF696, PSMC3, RAI1, PSPH
